Organism: Mus musculus
Source: miEAA, miRWalk GO mature

microRNAs (13):
- mmu-miR-136-5p
- mmu-miR-140-5p
- mmu-miR-150-5p
- mmu-miR-16-5p
- mmu-miR-181a-5p
- mmu-miR-20b-5p
- mmu-miR-23b-3p
- mmu-miR-24-3p
- mmu-miR-27b-3p
- mmu-miR-324-3p
- mmu-miR-340-5p
- mmu-miR-7b-5p
- mmu-miR-93-5p

microRNA set: GO0050927 positive regulation of positive chemotaxis
